# ZBTB20 human tf ARCHS4 coexpression

Organism: Homo sapiens
Source: Enrichr library ARCHS4 TFs Coexp
Set type: genes whose expression correlates most with the named gene across public RNA-seq samples
Resource: http://amp.pharm.mssm.edu/archs4

Genes (299):
AAK1, ABC7-42418200C9.1, ABCA9, ABCC9, AC006509.7, AC073065.3, AC156455.2, ACOT11, ADAMTS4, ADAMTSL3, AGO3, ALG14, ANKRD36B, ANKRD36C, AOPEP, AP005901.1, AP1M1, AP4S1, APOOL, ARHGEF26, ARID1B, ARIH1, ASB3, ASPA, ASTN2,
BAZ2B, BCDIN3D, BLOC1S6, BTBD9, C2CD3, C2orf81, C2orf92, C4orf36, C8orf34, CA5A, CACNA1A, CACNA1D, CADM1, CCDC122, CCDC144A, CCT6B, CD47, CDHR4, CDKL1, CDKL5, CEACAM22P, CELF4, CFAP69, CFAP97D1, CHST12,
CHST5, CICP24, CIR1P1, CLN5, CMB9-22P13.1, CNKSR3, CNOT7, CNR2, CSRNP3, CTD-2521M24.4, CYB5R5, CYP46A1, CYSLTR1, DISP2, DMAC2L, DPP6, EFCAB11, EFCAB12, EHMT1, EPB41L4A, ERC2, FAM110D, FAM177A1, FAM221A, FAM228B,
FAM241A, FBXL20, FLRT2, FOXP1, FRK, FRRS1L, FSIP2, FTO, GBP1P1, GDPGP1, GEMIN6, GPLD1, GPM6A, GPR155, GPR82, GRAMD4P3, GSTO2, GTF2IRD2, HCAR1, HELB, HERC2P5, HERC2P8, HLA-DQA1, HNRNPA1P54, HOMER2,
HOOK3, IL22RA2, INPP5B, INTU, KAT7, KCNE4, KCNJ15, KCNJ6, KIAA0408, KIAA1328, KLHL33, KPNA5, KSR2, L2HGDH, LANCL3, LIPH, LLNLF-187D8.1, LPP, LYPD5, MAGI2, MARVELD2, MARVELD3, MBD5, MCF2L2, MDM4,
MGAT4C, MIPOL1, MIR9-1HG, MORC4, MPLKIP, MPV17L, MTHFD2P1, MTO1, MYLK3, MYO3B, MYT1L, N4BP2L2, NAALADL2, NCALD, NEDD4, NEGR1, NEK5, NEUROD1, NMD3, NMNAT1, NOPCHAP1, NOVA1, NPFFR1, NPM1P41, NSRP1,
NUBPL, NUGGC, NUP35, OAZ3, ODF2L, OLA1P3, OPA3, OPHN1, OR7E94P, ORC4, ORC6, PAK3, PATJ, PCBD2, PCDH8, PCDHA4, PCDHB1, PCDHGA6, PCNX2, PDE11A, PDE7B, PDGFA, PDZD7, PEAK1, PEX26,
PGBD4, PHC3, PIAS2, PLA2G4C, PLEKHA1, POLR2J3, POM121L1P, POU3F3, PPARA, PPM1K, PRKN, RASGRP3, REV3L, RGS12, RHBDL2, RILPL1, RP11-10G12.2, RP11-113I24.1, RP11-124L9.2, RP11-153I24.5, RP11-153M7.3, RP11-307A17.2, RP11-354K4.1, RP11-382A20.3, RP11-484L7.1,
RP11-484L7.2, RP11-586D19.1, RP5-1000K24.2, RPAP2, RPS6KA5, RSKR, SBF2, SCAI, SCAND2P, SCRG1, SDCCAG8, SERTAD4BP, SETBP1, SFT2D2, SGK3, SHISA9, SHOX, SLC16A7, SLC25A16, SLC35E3, SLC36A2, SLC60A2, SLC9A4, SLITRK4, SLITRK5,
SMAD2, SORCS3, SPACA6, SPATA17, SPINK9, SPRYD4, SRD5A1, SRGAP1, SSTR2, SULT1B1, SUZ12P1, SYNE1, TAS2R50, TBC1D8B, TLCD2, TMEM106B, TMEM182, TMEM192, TMEM212, TMEM213, TNRC6B, TOGARAM2, TRIM72, TRIM73, TSLIG3C,
TTC7B, UNC80, USP8, WDPCP, WTIP, XIAP, XPNPEP3, YIPF4, ZBTB25, ZBTB8A, ZBTB8B, ZC3H6, ZDHHC15, ZKSCAN3, ZNF225, ZNF26, ZNF264, ZNF268, ZNF280D, ZNF283, ZNF320, ZNF333, ZNF383, ZNF397, ZNF445,
ZNF483, ZNF493, ZNF506, ZNF554, ZNF556, ZNF562, ZNF665, ZNF674, ZNF688, ZNF70, ZNF704, ZNF726, ZNF774, ZNF780B, ZNF788P, ZNF791, ZNF793, ZNF8, ZNF835, ZNF844, ZNF891, ZNF91, ZNF99, ZSWIM1
